Set: Craniofacial dysplasia-short stature-ectodermal anomalies-intellectual disability syndrome ORPHA:459061
Species: Homo sapiens
Database: Enrichr library Orphanet Augmented 2021
Set type: genes associated with a disease
Resource: http://www.orphadata.org/

Genes (101):
INTS11, CC2D1A, SGSM2, CLUH, CFAP410, EME2, SNRNP70, DPH1, FASTK, ATXN7L2, B3GAT3, ZNF444, DMAP1, NOC2L, PTOV1, POLRMT, FHIP2B, USP36, TBL3, ASB6, FLYWCH1, LRRC14, ATG4B, PIGQ, INPP5E,
D2HGDH, PIDD1, ANKS3, TRMT2A, ZNF446, DUS3L, SCAMP4, SUPT5H, SPPL2B, ZFTRAF1, NCLN, TAF1C, DXO, TJAP1, ARFGAP1, CDK10, CLCN7, SMPD4, CLASRP, LONP1, MLST8, TUBGCP6, KLC2, DUS1L, RHOT2,
PMPCA, FBXO31, GGA1, CIAO3, EDC4, ATP13A1, MRPL38, MAN2C1, ASPSCR1, STK25, DHX30, NELFA, PRMT7, HGS, MRPL4, DRG2, QTRT1, KAT2A, BRAT1, IGHMBP2, GTPBP3, BRF1, ATAD3B, TELO2, ACAP3,
TMEM259, TIMM44, SRRT, SELENOO, SH2B1, NDUFV1, VARS2, ULK3, GLI4, MYBBP1A, UCKL1, ZNF335, GPS1, INTS1, DPH7, CSNK1D, SNAPC4, POMT1, LZTR1, PPP1R16A, FAAP100, TMEM161A, WDR6, WDR24, ABCB8,
E4F1
